Organism: Escherichia coli K-12
Source: Gene Ontology annotations
Aspect: biological process
Evidence codes: IEP expression pattern

Genes annotated directly (1):
- rpsA (30S ribosomal subunit protein S1): acts upstream of or within, IEP PMID:32291821

GO term: positive regulation of cytoplasmic translation
Any process that activates or increases the frequency, rate or extent of cytoplasmic translation.
Identifier: GO:2000767
Parent terms: is a positive regulation of translation; is a regulation of cytoplasmic translation
Regulates: positively regulates cytoplasmic translation
